Gene set: TG(20:1(11Z)/22:2(13Z,16Z)/22:6(4Z,7Z,10Z,13Z,16Z,19Z))
Species: Homo sapiens
Database: Harmonizome dataset HMDB Metabolites of Enzymes
Link: http://www.hmdb.ca/metabolites/HMDB50697
Set type: metabolite
Association: protein-metabolite associations by manual literature curation
Measurement: association by literature curation

Genes (34):
APOA1, APOA4, APOA5, APOB, APOC3, APOE, CD36, CEL, CES1, CETP, CPT1A, CPT1B, CPT2, DGAT1, DGAT2, LIPA, LIPC, LIPE, LIPF, LIPG, LPL, MGLL, MOGAT1, MOGAT2, MOGAT3,
MTTP, P4HB, PLB1, PNLIP, PNLIPRP1, PNLIPRP2, PNPLA3, PNPLA4, SLC27A1
